Organism: Canis lupus familiaris
Source: Gene Ontology annotations
Aspect: molecular function
Evidence codes: IBA biological aspect of ancestor; IEA electronic annotation

Genes annotated directly (2):
- FASN (fatty acid synthase): enables, IEA
- HTD2 (hydroxyacyl-thioester dehydratase type 2): enables, IBA; IEA

GO term: (3R)-hydroxyacyl-[acyl-carrier-protein] dehydratase activity
Catalysis of the reaction: a (3R)-hydroxyacyl-[acyl-carrier-protein] = a (2E)-enoyl-[acyl-carrier-protein] + H2O.
Identifier: GO:0019171
Synonyms: 3-hydroxyacyl-[acyl-carrier protein] dehydratase activity; 3-hydroxyacyl-ACP dehydratase activity
Parent terms: is a hydro-lyase activity
